# SNU46

Organism: Homo sapiens
Source: Harmonizome dataset CCLE Cell Line Gene Mutation Profiles
Set type: cell line
Association: gene-cell line associations by mutation of gene in cell line
Measurement: gene mutation by hybrid capture sequencing

cell line derived from upper_aerodigestive_tract (Cancer Cell Line Encyclopedia)

Genes (94):
MYLK, TP53, PMS1, AKAP9, CDK20, ELL, MAP3K14, PML, NCAM1, PDCD11, TLR4, KMT2A, ADAM28, EPHA6, CHRNA5, NLRP3, ALPK3, ADCK2, RPS6KA5, KLK7, TMEM123, PI4KA, CDK11B, TGFBR2, FLI1,
AKAP12, BRSK1, NR1H2, UNC79, MAP3K13, LRP1, WNK1, RAD50, CYP1A2, NPM1, TLK1, FANCA, RECQL4, AAK1, TEC, PDE4DIP, PEAK1, PIK3C2A, ALPK1, PLCG2, GUCY2C, MAML3, MECOM, EIF4G1, LATS2,
KMT2C, CAMK2D, COL14A1, STK10, HIF1A, BIRC6, LMTK2, IL6ST, PDK4, FN1, CDKL3, STK31, PRKG1, RBPJ, CEP43, PIK3C2G, PAX3, NUAK2, MYH1, TTN, ADGRB3, MGA, RIF1, ADGRG4, PRKDC,
CLTCL1, ILK, CSMD3, VEGFC, TET1, PAXIP1, PGR, TRIM37, EPHA1, FOXP1, PKHD1, TIAM1, CLTC, ZFYVE9, EIF3A, CDKN2A, HDAC3, GRIN2A, FBN1
